# Fungal Eye Infections

Organism: Rattus norvegicus
Source: Rat Genome Database disease ontology annotations
Evidence codes: IEP expression pattern

Infection by a variety of fungi, usually through four possible mechanisms: superficial infection producing conjunctivitis, keratitis, or lacrimal obstruction; extension of infection from neighboring structures - skin, paranasal sinuses, nasopharynx; direct introduction during surgery or accidental penetrating trauma; or via the blood or lymphatic routes in patients with underlying mycoses.

Genes annotated directly (2):
- Tlr2 (toll-like receptor 2): IEP PMID:19474209
- Tlr4 (toll-like receptor 4): IEP PMID:19474209

Further genes annotated to more specific terms (4):
- Clec7a (C-type lectin domain containing 7A)
- Crlf2 (cytokine receptor-like factor 2)
- Tslp (thymic stromal lymphopoietin)
- Trem1 (triggering receptor expressed on myeloid cells 1)

Identifier: DOID:9001949
Synonyms: fungal eye infection; Fungal Ocular Infection; Fungal Ocular Infections; Ocular Mycoses; Ocular Mycosis; Ocular Mycotic Infection
Parent terms: is a fungal infectious disease; is a Eye Infections
Child terms with annotated genes: Fungal Keratitis (5)
